# THZ531

Organism: Homo sapiens
Source: Probes & Drugs

Targets (13):
- CCNK (cyclin K): biochemical pActivity 7.16; cellular pActivity 7.16
- CDK12 (cyclin dependent kinase 12): inhibitor; covalent; biochemical pActivity 6.32; cellular pActivity 6.8
- CDK2 (cyclin dependent kinase 2): biochemical pActivity 5.89
- MAPK8 (mitogen-activated protein kinase 8): inhibitor; biochemical pActivity 5.85
- MAPK9 (mitogen-activated protein kinase 9): inhibitor; biochemical pActivity 6.12
- CDK13 (cyclin dependent kinase 13): biochemical pActivity 7.16; cellular pActivity 7.16
- CCNT1 (cyclin T1): biochemical pActivity 6.4
- MNAT1 (MNAT1 component of CDK activating kinase): biochemical pActivity 5.07
- CDK9 (cyclin dependent kinase 9): biochemical pActivity 6.4
- CCNA2 (cyclin A2): biochemical pActivity 5.89
- CDK7 (cyclin dependent kinase 7): biochemical pActivity 5.07
- CCNH (cyclin H): biochemical pActivity 5.07
- MAPK10 (mitogen-activated protein kinase 10): inhibitor; biochemical pActivity 6.36
